# Experimental Autoimmune Myasthenia Gravis

Organism: Mus musculus
Source: Rat Genome Database disease ontology annotations
Evidence codes: IEP expression pattern; ISO sequence orthology

Any autoimmune animal disease model used in the study of MYASTHENIA GRAVIS. Injection with purified neuromuscular junction acetylcholine receptor (AChR) (see RECEPTORS, CHOLINERGIC) components results in a myasthenic syndrome that has acute and chronic phases. The motor endplate pathology, loss of acetylcholine receptors, presence of circulating anti-AChR antibodies, and electrophysiologic changes make this condition virtually identical to human myasthenia gravis. Passive transfer of AChR antibodies or lymphocytes from afflicted animals to normals induces passive transfer experimental autoimmune myasthenia gravis. (From Joynt, Clinical Neurology, 1997, Ch 54, p3)

Genes annotated directly (17):
- Ctsl (cathepsin L): ISO PMID:16365386
- Il4ra (interleukin 4 receptor, alpha): ISO PMID:19395316
- C6 (complement component 6): susceptibility, ISO PMID:17034580
- Myog (myogenin): ISO PMID:1312030
- C3 (complement component 3): IEP PMID:17962462; ISO PMID:147324
- Cfb (complement factor B): treatment, ISO PMID:25355917
- Arpc5 (actin related protein 2/3 complex, subunit 5): treatment, ISO PMID:17997938
- Rapsn (receptor-associated protein of the synapse): ISO PMID:19344765
- Il15 (interleukin 15): ISO PMID:11585642
- Musk (muscle, skeletal, receptor tyrosine kinase): ISO PMID:17081697
- Il23r (interleukin 23 receptor): ISO PMID:21193288
- Cd40lg (CD40 ligand): treatment, ISO PMID:11359850
- Cxcr3 (C-X-C motif chemokine receptor 3): ISO PMID:19232748
- Cxcl10 (C-X-C motif chemokine ligand 10): ISO PMID:15843529; ISO PMID:19232748
- Il2ra (interleukin 2 receptor, alpha chain): ISO PMID:18250419
- Cxcl9 (C-X-C motif chemokine ligand 9): ISO PMID:15843529
- Chrna1 (cholinergic receptor nicotinic alpha 1 subunit): treatment, ISO PMID:10606626

Identifier: DOID:9008286
Synonyms: EAMG; Experimental Myasthenia; Experimental Myasthenia Gravis; Experimental Myasthenias; Passive Transfer Experimental Autoimmune Myasthenia Gravis
Parent terms: is a myasthenia gravis; is a Experimental Nervous System Autoimmune Disease
